Organism: Mus musculus
Source: Gene Ontology annotations
Aspect: biological process
Evidence codes: IBA biological aspect of ancestor; IMP mutant phenotype

Genes annotated directly (3):
- Espl1 (extra spindle pole bodies 1, separase): involved in, IBA
- Ncapd3 (non-SMC condensin II complex, subunit D3): acts upstream of or within, IMP (occurs in oocyte) PMID:21795393
- Wapl (WAPL cohesin release factor): acts upstream of or within, IMP PMID:32328639

Further genes annotated to more specific terms (5):
Ncaph2 Sycp3 Top2a Ncaph M1ap

GO term: meiotic chromosome separation
The process in which chromosomes are physically detached from each other during meiosis.
Identifier: GO:0051307
Synonyms: chromosome separation during meiosis; meiotic chromosome resolution
Parent terms: is a chromosome separation; is a meiotic cell cycle process; part of meiotic chromosome segregation
Child terms with annotated genes: male meiosis chromosome separation (1); female meiosis chromosome separation (4)
